Organism: Homo sapiens
Source: Harmonizome dataset GO Biological Process Annotations
Set type: biological process
Association: gene-biological process associations from curated gene annotations
Measurement: association by literature curation

Genes (9):
ANXA1 CPS1 CYP1A1 E2F7 E2F8 HHEX ITGA2 PROX1 WNT1

Gene list: hepatocyte differentiation
The process in which a relatively unspecialized cell acquires the specialized features of a hepatocyte. A hepatocyte is specialized epithelial cell that is organized into interconnected plates called lobules, and is the main structural component of the liver. (Gene Ontology, GO_0070365)
Link: http://amigo.geneontology.org/amigo/term/GO:0070365
